Riley-Day syndrome
Homo sapiens, GenCC gene-disease validity submissions

Identifier: MONDO:0009131

Genes (1):
- ELP1 (elongator acetyltransferase complex subunit 1): supportive (autosomal recessive, Orphanet) PMID:20301359; definitive (autosomal recessive, G2P) PMID:11179008 PMID:11179021; moderate (autosomal recessive, ClinGen) PMID:11179021 PMID:16713582; definitive (autosomal recessive, Natera)
